Structure: tibial pretarsal depressor muscle motor neuron
Species: Drosophila melanogaster
Database: Alliance of Genome Resources curated wild-type expression
Description: Adult motor neuron that innervates a tibial pretarsal depressor muscle (Brierley et al., 2012). There are approximately nine of these per hemineuromere, with some being born embryonically and some being lineage 15 secondary neurons (Brierley et al., 2012).
Identifier: FBbt:00053061
Synonyms: long tendon muscle 1 motor neuron; ltm1 motor neuron
Parent terms: is a pretarsal depressor muscle motor neuron

Genes expressed here (1):
- DIP-alpha (Dpr-interacting protein alpha): (adult stage, in situ reporter) PMID:30714901; (pharate adult stage P12(ii), in situ reporter) PMID:30714901; 16 more
